PMC7343830 F6
Homo sapiens, Enrichr library PFOCR Pathways 2023

Study: PMC7343830
Set type: genes read from a pathway figure of a published paper
Resource: https://pfocr.wikipathways.org/

Genes (20):
- ACE2 (angiotensin converting enzyme 2)
- AGT (angiotensinogen)
- ALB (albumin)
- CASQ2 (calsequestrin 2)
- CTSA (cathepsin A)
- EMP2 (epithelial membrane protein 2)
- GNG2 (G protein subunit gamma 2)
- HK2 (hexokinase 2)
- HSPB1 (heat shock protein family B (small) member 1)
- LVRN (laeverin)
- MLST8 (MTOR associated protein MLST8)
- NCALD (neurocalcin delta)
- NLN (neurolysin)
- NUMB (NUMB endocytic adaptor protein)
- PLCB1 (phospholipase C beta 1)
- PPP1R12A (protein phosphatase 1 regulatory subunit 12A)
- STK4 (serine/threonine kinase 4)
- TF (transferrin)
- TRF
- VAV2 (vav guanine nucleotide exchange factor 2)
